superoxide-generating NAD(P)H oxidase activity
Bos taurus, Gene Ontology annotations

Catalysis of the reaction: NAD(P)H + O2 = NAD(P)H + O2-.

Identifier: GO:0016175
Parent terms: is a oxidoreductase activity, acting on NAD(P)H, oxygen as acceptor
Child terms with annotated genes: superoxide-generating NADPH oxidase activity (2)
Aspect: molecular function
Evidence codes: IBA biological aspect of ancestor; IEA electronic annotation

Genes annotated directly (8):
- CYBA (cytochrome b-245 alpha chain): contributes to, IBA; IEA
- CYBB (cytochrome b-245 beta chain): contributes to, IEA | enables, IBA
- DUOX1 (dual oxidase 1): enables, IBA
- DUOX2 (dual oxidase 2): enables, IBA
- NCF1 (neutrophil cytosolic factor 1): enables, IEA
- NOX3 (NADPH oxidase 3): enables, IBA; IEA
- NOX4 (NADPH oxidase 4): enables, IBA; IEA
- NOX5 (NADPH oxidase 5): enables, IBA
